Organism: Rattus norvegicus
Source: Gene Ontology annotations
Aspect: biological process
Evidence codes: IMP mutant phenotype

Genes annotated directly (2):
- Akap12 (A-kinase anchoring protein 12): involved in, IMP PMID:20155814
- Cers6 (ceramide synthase 6): involved in, IMP PMID:21148554

GO term: positive regulation of oligodendrocyte apoptotic process
Any process that activates or increases the frequency, rate or extent of oligodendrocyte apoptotic process.
Identifier: GO:1900143
Synonyms: up regulation of oligodendrocyte apoptotic process; up-regulation of oligodendrocyte apoptotic process; upregulation of oligodendrocyte apoptotic process
Parent terms: is a positive regulation of glial cell apoptotic process; is a regulation of oligodendrocyte apoptotic process
Regulates: positively regulates oligodendrocyte apoptotic process
